Compound: Prochlorperazine edisylate
Species: Homo sapiens
Database: DSigDB
Evidence: approved drug, PubChem bioassay activity

Targets (15):
- GFER (growth factor, augmenter of liver regeneration)
- TP53 (tumor protein p53): Potency 19.9526 uM
- TDP1 (tyrosyl-DNA phosphodiesterase 1): Potency 4.1095 uM; Potency 5.8048 uM
- NFE2L2 (NFE2 like bZIP transcription factor 2): Potency 8.1995 uM
- MLLT3 (MLLT3 super elongation complex subunit): AC50_uM 13.93 uM
- DRD1 (dopamine receptor D1)
- UBE2N (ubiquitin conjugating enzyme E2 N)
- DRD2 (dopamine receptor D2)
- PREPL (prolyl endopeptidase like)
- RAD52 (RAD52 DNA repair protein): AC50_uM 17.57 uM
- IL1B (interleukin 1 beta)
- DRD3 (dopamine receptor D3)
- RACGAP1 (Rac GTPase activating protein 1): IC50 80.05 uM
- BAZ2B (bromodomain adjacent to zinc finger domain 2B): Potency 39.8107 uM
- PLA2G7 (phospholipase A2 group VII)
